Organism: Homo sapiens
Source: TISSUES (Jensen lab), knowledge channel; confidence from 1 to 5
Aspect: BrendaTissueOBO

Genes annotated directly: confidence 4, UniProtKB-RC (681):
A1BG, AAMDC, AAMP, ABHD10, ABHD17A, ACAA1, ACBD3, ACBD4, ACTG1, ACTG2, ACTR10, ACTR5, ACYP2, ADAM11, ADAMTS7, ADCK5, ADD3, ADPRHL1, AGA, AGBL5, AGMAT, AHSA1, AKT1, AKTIP, AMFR,
ANAPC1, ANAPC2, ANAPC7, ANGPT4, ANGPTL1, ANGPTL2, ANKH, ANXA5, APBA2, APLP1, APLP2, APOH, ARF5, ARF6, ARL2BP, ARL4C, ARL4D, ARMC9, ASCC1, ASIC1, ASPG, ATG12, ATG4A, ATG4D, ATL3,
ATP1A2, ATP2A3, ATPAF2, ATXN10, B4GALT3, BABAM1, BACC1, BACE2, BBX, BCL2L10, BDH1, BDH2, BEX3, BIN2, BMP2K, BMPR1B, BOD1L1, BRI3, BRMS1L, BTBD2, BTC, BTG3, BYSL, C19orf12, C1GALT1C1,
C1QBP, C6, CA2, CABYR, CANT1, CAPZB, CBFA2T2, CBX1, CC2D1A, CCDC126, CCDC47, CCDC51, CCN5, CD40, CD47, CD63, CD9, CDAN1, CDC20, CDCA5, CDK10, CDS1, CERCAM, CETN2, CFAP184,
CFAP410, CFL1, CH25H, CHAF1A, CHMP1B, CHMP7, CILP, CLIC4, CLK2, CLPTM1L, CMTM6, COA6, COA8, COASY, COBLL1, COL6A1, COL6A2, COLEC11, COMMD1, COMP, COX4I1, COX7B, COX7C, CPEB1, CPLANE1,
CPO, CRB3, CSNK2A2, CSTF2, CTDP1, CTSF, CTSZ, CUL3, CXCL1, CYP19A1, CYYR1, DAB2, DBP, DCAF10, DCAF15, DCUN1D3, DDX19B, DEAF1, DHRSX, DIRAS2, DLD, DNAH3, DNM2, DOCK7, DOK7,
DPP9, DRD5, E7EVK2_HUMAN, ECE2, EEF1B2, EEF2, EFCC1, EGFL7, EGLN3, EIF2AK1, EIF4G3, EIF6, ELP2, ENO1, EPCAM, EPHB4, ERAL1, ERCC6L, ESR2, EVA1A, EVA1B, EXO5, EXOC3, EXT2, F10,
F11R, F2RL1, FABP5, FAHD2B, FAM107A, FAM114A2, FAM161A, FAM185A, FAM234A, FAR1, FAXC, FAXDC2, FBLN7, FBXO11, FBXO17, FBXO8, FBXW5, FFAR3, FGF18, FGFBP1, FIGNL1, FKBPL, FLT1, FOLR1, FOXM1,
FRAS1, FSAF1, FSHR, FYCO1, FZD2, GAK, GALM, GALNT14, GALNT7, GATAD2A, GDF5-AS1, GEMIN6, GET1, GET4, GJA4, GLT8D1, GMCL1, GNPDA1, GOLPH3L, GOLT1B, GPAT4, GPATCH4, GPN3, GPR176, GPRASP2,
GPRC5C, GRB7, GRN, GRTP1, GSTCD, GTF2I, GTF2IRD2, GTF3C5, GUK1, H2AC25, H2BC10, H2BC4, H2BC6, H2BC7, H2BC8, HCCS, HDAC6, HEG1, HERC6, HES6, HIF3A, HMBOX1, HMGN1, HNRNPDL, HNRNPF,
HNRNPH3, HOOK2, HOXA1, HOXA11, HOXA5, HS2ST1, HSD11B1L, HSD11B2, HSPA12B, HSPA6, HSPB1, HSPBAP1, HTRA3, HUWE1, HYI, ICE2, ID1, IFNAR1, IFT22, IFT38, IGDCC3, IGFBP2, IL1R2, IL4I1, ING1,
INTS11, INTS4, IQCB1, IRF9, ISY1, ISY1-RAB43, ITFG2, ITGB1BP1, ITLN1, JUN, KANK2, KANSL2, KCMF1, KCNJ11, KCNMB2, KHDC1, KHSRP, KIAA1191, KIAA2013, KIF7, KIRREL1, KLK5, KLK8, KNSTRN, KRI1,
KRT4, KRT6A, LANCL2, LEFTY2, LHCGR, LIMCH1, LIMK2, LONRF1, LOXL3, LPCAT4, LRRC46, LRTOMT, LSM11, LSM14B, LYPD1, LYPD6B, MACROH2A1, MAGOH, MAGT1, MAOA, MATN2, MCTP1, MCUR1, MEDAG, MGA,
MGARP, MICU1, MKS1, MLLT10, MMP1, MMP10, MMP16, MMP23B, MNMIP1, MOB1A, MPZL1, MRFAP1L1, MRGBP, MRPL2, MRPL24, MRPL4, MRPL43, MRPL45, MTFR2, MTG1, MTMR8, MTUS1, MYL6B, MYO9A, MZT2A,
N4BP3, NAA15, NAB1, NBR1, NCAM1, NCAPG2, NCLN, NCS1, NDNF, NDST2, NDUFB10, NDUFB7, NDUFC2, NELFB, NETO2, NFATC4, NFKBID, NKD1, NLRC5, NLRP5, NMB, NMU, NOC4L, NOL9, NOP2,
NOTCH2NLA, NOX4, NPC2, NRK, NRROS, NSD2, NSUN6, NTF4, NUBP2, NUDT10, NUDT12, NUP188, OGFOD1, OLA1, OLIG3, OPN3, ORAI1, OSGIN1, OSR2, OTULIN, OVCA2, OXTR, PABPN1L, PAPLN, PARP14,
PARPBP, PCID2, PCMTD1, PDCD6, PDCL, PDXK, PELI1, PEX19, PEX7, PGRMC1, PGS1, PID1, PIGY, PITPNA, PKM, PKN3, PLEK2, PLEKHM2, PLLP, PLPP2, PLXDC2, PLXNB2, PMAIP1, PMPCA, PNKP,
PNMA2, PNP, PNRC2, POC1A, POFUT3, POLG2, POLR2K, POT1, PPA2, PPIF, PPP1R21, PRDM14, PRELID1, PRKCZ, PRNP, PRPF4, PRPF40B, PSMA1, PSMD6, PSME3, PSME3IP1, PTBP1, PTCD1, PTCHD1, PTGER1,
PTP4A2, PTPN23, PTTG1IP, PUF60, PXYLP1, PYGO2, PYURF, QARS, R3HCC1L, RAB11FIP3, RAB13, RAB17, RAB25, RAB29, RAB3D, RACK1, RAN, RASL12, RCE1, RCN1, REEP4, REM2, REN, RHBG, RHOF,
RHOXF1, RIMKLB, RITA1, RLIM, RNASEH1, RND2, RNF114, RNF144A, RNF31, RNH1, RNMT, ROBO2, ROBO4, ROGDI, RPL12, RPL14, RPL29, RPL3, RPL32, RPL34, RPL35A, RPL37, RPL41, RPL8, RPLP2,
RPS14, RPS20, RPS3A, RPS4X, RPS5, RPS8, RSPH1, RXRA, RXYLT1, RYK, S100A2, SAMD1, SAMD4B, SBF1, SCFD2, SCOC, SCRN2, SDF2, SEMA5B, SERGEF, SERPINA1, SERPING1, SERPINH1, SERTAD3, SFRP4,
SGF29, SH2D4A, SH3RF1, SHKBP1, SHMT2, SIPA1L2, SIRAL2, SIRPG, SIVA1, SLC22A23, SLC25A26, SLC25A3, SLC2A4RG, SLC2A9, SLC30A2, SLC33A2, SLC35E1, SLC39A4, SLC61A1, SLC67A2, SLC6A6, SLC7A5, SLC7A6OS, SLC9A9, SMAP1,
SMC6, SMUG1, SMYD5, SNAP47, SOX18, SOX4, SPHK1, SPINT2, SPOUT1, SPRED2, SRD5A3, ST6GAL2, STK40, STN1, STX7, SUMF2, SUN1, SUSD4, SVIP, SVOPL, SYNE1, SYNE2, SYNJ2BP, SYTL1, TALDO1,
TAMALIN, TASP1, TBC1D10B, TBCA, TECR, TFAP2C, TGFB1I1, TICAM1, TIMP1, TLL2, TM2D2, TM7SF2, TMEM100, TMEM126A, TMEM127, TMEM147, TMEM179B, TMEM200B, TMEM208, TMEM231, TMEM234, TMEM237, TMEM25, TMEM254, TMEM38A,
TMEM39B, TMEM41A, TMEM43, TMEM54, TMEM69, TMPRSS4, TNFRSF10A, TNFRSF10B, TNFSF12, TNFSF13, TNPO3, TOMM5, TPRN, TRAPPC11, TRAPPC2, TRMT44, TRPT1, TSC22D1, TSPAN3, TSPAN6, TSR3, TTPAL, TVP23C, TXLNA, TXNDC12,
TXNRD1, TYW2, UBE2D4, UBE2J2, UBE2Q2, UBE2R2, UBR2, UIMC1, UNC93A, UPK1B, UPP1, USF3, USP18, USP20, VAT1, VMP1, VPS16, VRTN, WDFY3, WDR13, WNT7A, WWP2, XBP1, YTHDF2, ZBED2,
ZBTB49, ZDHHC16, ZDHHC20, ZFAND2B, ZFP36L1, ZFYVE19, ZFYVE28, ZKSCAN8, ZMPSTE24, ZNF12, ZNF14, ZNF16, ZNF165, ZNF251, ZNF282, ZNF3, ZNF333, ZNF44, ZNF461, ZNF524, ZNF585B, ZNF627, ZNF768, ZNF77, ZNF843,
ZNF875, ZNRD2, ZNRF2, ZP2, ZP3, ZP4

Term: ovary
One of the typically paired essential female reproductive organs that produce eggs and in vertebrates female sex hormones.
Identifier: BTO:0000975
Parent terms: is a female reproductive gland; is a internal female genital organ
Child terms with annotated genes: ovarian follicle (2)
